Organism: Homo sapiens
Source: Harmonizome dataset GDSC Cell Line Gene Expression Profiles
Set type: cell line
Association: gene-cell line associations by differential expression of gene across cell lines
Measurement: gene expression by microarray

High expression (279):
SPOCK2, RBX1, PEX26, COMMD4, MEA1, ABCF3, POLR2H, ATP6V1E1, DGCR2, SLC25A1, SLC25A17, PSMD2, BID, CRYBB2, AP2M1, PPIL2, MFAP5, ATP5MG, TMEM160, DNAJC11, ARFGAP2, HTT, MT1G, DDT, MUC1,
ATP5ME, SLC2A4RG, PAOX, NXT2, XYLT2, AREL1, MLF2, PITPNB, GALR2, CDR2L, SIVA1, MIF, UFD1, CTBP1, TOP3B, THAP7, GMEB2, KLHL22, MT1F, EBP, SLC15A3, CDC20, DHCR24, PACSIN3, GTF2H4,
RANGAP1, TNIP2, RHOF, ARAF, OTUB1, NDUFA2, SNRPD3, AVPI1, MYL6, SLC25A10, ATP6V0E2, CNNM3, FOXM1, PDK2, BCL7C, APEX2, TM7SF2, UBTD1, PHKG2, TMEM106C, ABHD11, UBE2M, ECHS1, PRRG3, YIPF3,
PDYN, NDUFB1, FBXO42, DEFB126, MTG1, PARL, SETD3, TCEAL2, MT1E, CLDN3, ANKRD2, TSEN34, GAK, CDC45, MT1M, SEMA3F, MT1H, PCYT2, BEX3, RARRES2, PPP1R13B, MTCH2, ZNF219, PSRC1, NPLOC4,
GSTT1, TARBP2, PON3, PGGHG, COX8A, STEAP4, SLC29A2, SARS2, KCNK15, AQP5, PANK2, XRCC1, TAP2, VAMP1, HMGXB4, GPS1, HDHD5, DECR2, PAK4, MARK2, KLK5, PCDH7, ETNPPL, EGLN1, USP18,
CCND3, CLIC5, LMF2, WFDC2, MT1X, XRCC3, NDUFS3, NDUFS6, PON1, NDUFB8, HPN, MRPS11, SAC3D1, G3BP1, TMED1, SAP130, SEC11A, SECTM1, DUS1L, MED8, ATF6B, RPN1, IL17RA, RFNG, NRGN,
MICAL3, SDF2L1, ITGB5, FASTK, SMARCB1, SLC39A4, RNF4, PLA2G2F, TRPV5, ZWINT, HYI, NDUFS8, IDUA, ABCF1, ECT2, LTBP3, COX6B1, CNPY3, SULT1A2, FKBP2, MAT1A, MYH1, LIMS2, TOM1, SIRT7,
INHBC, NDUFA9, DMTN, RYR1, KLK7, FUCA1, AURKA, ARPC4, RAD52, RPL39L, NSD2, CADM4, PDHA2, TOE1, EPHB4, GNB2, ATP6V1A, SLC52A2, TROAP, IFITM2, CCT8L2, ALPP, TPSG1, P4HB, CEP131,
FADS2, URGCP, NIPA2, MICB, ACP2, PLCB3, METTL17, NCAPH2, PTTG1, ZNF576, PDLIM2, CCKBR, ROGDI, RHOBTB2, LZTS3, SULT1A1, GATAD2A, HSD17B10, TBCD, LTBR, CST6, CRIP1, ZNF580, BAIAP2, ESRRB,
PPP2R5D, MTF1, UQCRQ, HPCAL4, SLC75A1, SPON1, TK1, XPO6, TPI1, H2BC12, FAM89B, MYH14, ECE2, AKT1, OBSL1, NF2, CYP11A1, FBXO2, PPIH, MSLN, ADRM1, GPX3, KLHL26, ALG3, ASPSCR1,
MRPL40, FBP2, ARHGDIA, AACS, AANAT, TMPRSS5, DGCR8, STIL, KIF2C, NSDHL, SLC8B1, ITPK1, DLG5, MADD, NRL, DIAPH1, DCXR, CYP2E1, GUK1, SNRPA1, PTTG3P, COX17, RABGAP1, ADORA3, ZDHHC24,
RAB1B, FN3KRP, HIF1AN, ECEL1

Low expression (268):
PPID, GLB1, CSAD, EP300, STK11, POLR3E, GUF1, MTHFD2L, BTG1, CBFA2T2, ZNF200, FMO4, SART3, MALT1, IARS2, DPH5, ZC3H11A, ZNF654, GLTP, ZBTB39, PFDN2, PEX19, USP10, KIFAP3, RBM39,
NPAT, SCYL2, RAPGEF2, NUDT4, SDAD1, BECN1, CEP83, RNF111, KLHL20, ATF6, AASDHPPT, MRPS27, ALG5, BABAM2, NOL8, ALDH18A1, RNF146, NFS1, PAPPA2, FBXL4, PUM1, AP3B1, STT3A, AARSD1, UTP6,
RNF139, RHOT1, MPV17, DENND4A, RB1CC1, DYNC1I2, STX8, EPB41L5, ZBED4, TOR3A, PPP5C, DHX29, AATF, ALG9, EIF2S2, ZNF587, TPP2, SNX13, UCHL5, RSL1D1, PREP, NEMF, KMO, MOSPD2, TTC4,
TMEM131, HBS1L, RTCA, GABPB1-IT1, CCNL1, BNIP2, AUH, TRIM52, HERC3, ZNF443, ADORA2A, UQCRC2, UBE2D2, PSMD7, GTF2H5, ZFAND5, MAPK6, MAPK8, TSEN2, DYRK2, EIF3M, BAZ1A, ISG20L2, PODNL1, SMPD2,
USP3, ANKRA2, BTF3, RALGAPB, SEC63, FTO, GMDS, ABCA12, GEMIN8, SETX, SRP54, SLC25A32, TTC19, EFHC1, LONP2, TGDS, ADAT1, NGLY1, METAP2, IKBKE, RBM26, ZNF7, ATF3, RACK1, DYNC1LI2,
KIAA0232, EEF1AKMT3, SACM1L, RNF6, ZKSCAN1, NOCT, USP15, SAP30, RB1, CDK5RAP3, PIKFYVE, FRG1, WDR12, ZNF12, DNAJB14, GTF2F2, WDR19, PUM2, CFDP1, GABARAPL2, PCNX1, ITCH, RGS5, AGTPBP1, YTHDF2,
MED28, TAF1A, CCND2, EML1, SPAG9, RPL23, AZIN1, ZW10, INTS12, PAQR6, DNAJC4, GTF2E2, ACTR6, NDUFS4, MEOX2, LARP7, PDK1, EIF4B, PAFAH1B2, MIA2, DAP3, POGK, MAP4K5, RAD17, MLYCD,
CDKAL1, GNL3, KLHL12, ZNHIT3, QRSL1, SUPT20H, OSGIN2, CDR2, LARP4, NDUFAF1, CNIH1, IPO7, ZNF20, PRRC2C, TFB1M, MRPL24, CREBBP, NCOA6, NCBP1, KDM3A, G3BP2, FASTKD2, POLR3D, JMJD1C, DIMT1,
RPL7A, UBA6, STX6, OPA3, TOP2B, ZNF136, ICE2, KHDC4, POLR2J2, ASCC3, ATPAF2, CDK17, GLT8D1, PREPL, LOC257152, MTERF3, CTSO, PSMG1, LTN1, RFPL3S, SMARCE1, OGFOD1, HSPA5, ZNF280D, ZBTB43,
NSA2, RPL11, GALK2, GGTLC1, CCT2, ZBTB10, TSFM, KCNJ14, RPL13, STXBP5L, PMS1, DYM, MICU2, CNOT2, PNRC1, ARPC5, KPNA3, PFKFB2, RSAD1, DNAJA2, ENTR1, SUN1, MAP1LC3B, NLK, ZNF85,
TRIM23, ZNF146, SERINC1, LZTFL1, TRMT13, DR1, CCT3, ZNF706, RAP1GDS1, NFKBIB, CDH19, MACO1, SLC30A5, DMAC2L, RPS3A, RPL18, GTF3A, RABGAP1L

Gene list: Caov-3
